GO term: CTPase activity
Species: Mus musculus
Database: Gene Ontology annotations
Description: Catalysis of the reaction: CTP + H2O = CDP + H+ + phosphate. May or may not be coupled to another reaction.
Identifier: GO:0043273
Synonyms: cytidine triphosphatase activity
Parent terms: is a ribonucleoside triphosphate phosphatase activity
Aspect: molecular function
Evidence codes: IEA electronic annotation; ISO sequence orthology; ISS sequence or structural similarity

Genes annotated directly (3):
- Ddx3x (DEAD box helicase 3, X-linked): enables, ISO
- Entpd3 (ectonucleoside triphosphate diphosphohydrolase 3): enables, ISO
- Entpd2 (ectonucleoside triphosphate diphosphohydrolase 2): enables, ISS; ISO; IEA

Genes annotated directly: enables, ISS; IEA; ISO (5):
Abce1 Entpd1 Entpd4 Entpd7 Ntpcr
